Phenotype: sensitive to silver ions
Species: Schizosaccharomyces pombe
Database: PomBase single-locus phenotype annotations
Description: A phenotype observed in the vegetative growth phase of the life cycle in which cells show increased sensitivity to silver ions. Cells stop growing (and may die) at a concentration of silver ions that allows wild type cells to grow.
Identifier: FYPO:0000750
Synonyms: hypersensitive to silver ions; sensitive to silver ions during vegetative growth
Parent terms: is a increased sensitivity to chemical during vegetative growth

Genes whose perturbation gives this phenotype (1):
- ctr6 (Cu transporter Ctr6): ctr6+ (wild_type, Overexpression, cell growth assay) PMID:12244050
